Organism: Homo sapiens
Source: Enrichr library huMAP
Set type: proteins that physically interact with the named protein or belong to its complex
Resource: http://proteincomplexes.org/

Genes (10):
EIF5, FBL, HADHA, NOLC1, RPL10A, RPL11, RPL7, RPS3, RPS5, ZNF622

Gene list: GRWD1
